# heparan sulfate binding (GO:1904399)

Organism: Rattus norvegicus
Source: miEAA, GO Annotations indirect mature

microRNAs (2):
- rno-miR-378a-3p
- rno-miR-378a-5p
